Organism: Mus musculus
Source: Enrichr library MGI Mammalian Phenotype 2017
Set type: genes associated with a phenotype

Genes (32):
Col2a1, Cited2, Mecom, Neurog1, Gdnf, Slc12a2, Zic5, Scube1, Gli3, Tcof1, Efnb1, Erbb2, Crkl, Kmt2a, Rdh10, Erbb4, Hoxa1, Sox10, Ntrk3, Phox2b, Fgf3, Nrg1, Csk, Chrd, Egr2,
Mycn, Bdnf, Man2b1, Phox2a, Tfap2a, Pou4f1, Ntf3

Set: MP:0001081 abnormal cranial ganglia morphology
